# GO0050873 brown fat cell differentiation

Organism: Rattus norvegicus
Source: miEAA, miRWalk GO mature

microRNAs (3):
- rno-miR-133a-3p
- rno-miR-133b-3p
- rno-miR-145-5p
